# Pravastatin

Organism: Homo sapiens
Source: Harmonizome dataset CTD Gene-Chemical Interactions
Set type: chemical
Association: gene-chemical associations by manual literature curation
Measurement: association by literature curation

A carboxylic ester resulting from the formal condensation of (S)-2-methylbutyric acid with the hydroxy group adjacent to the ring junction of (3R,5R)-7-[(1S,2S,6S,8S,8aR)-6,8-dihydroxy-2-methyl-1,2,6,7,8,8a-hexahydronaphthalen-1-yl]-3,5-dihydroxyheptanoic acid. Derived from microbial transformation of mevastatin, pravastatin is a reversible inhibitor of 3-hydroxy-3-methylglutaryl-coenzyme A (HMG-CoA). The sodium salt is used for lowering cholesterol and preventing cardiovascular disease. It is one of the lower potency statins, but has the advantage of fewer side effects compared with lovastatin and simvastatin. (Chemical Entities of Biological Interest Ontology, CHEBI_63618)

Genes (41):
- PPARA (peroxisome proliferator activated receptor alpha)
- HMGCR (3-hydroxy-3-methylglutaryl-CoA reductase)
- ABCC2 (ATP binding cassette subfamily C member 2)
- EDN1 (endothelin 1)
- SLCO1B3 (solute carrier organic anion transporter family member 1B3)
- CAT (catalase)
- LDLR (low density lipoprotein receptor)
- IL6 (interleukin 6)
- TP53 (tumor protein p53)
- ABCG2 (ATP binding cassette subfamily G member 2 (JR blood group))
- SOCS3 (suppressor of cytokine signaling 3)
- CYBA (cytochrome b-245 alpha chain)
- MTOR (mechanistic target of rapamycin kinase)
- PTGS2 (prostaglandin-endoperoxide synthase 2)
- AKT1 (AKT serine/threonine kinase 1)
- CDKN1A (cyclin dependent kinase inhibitor 1A)
- MMP9 (matrix metallopeptidase 9)
- RXRA (retinoid X receptor alpha)
- CASP9 (caspase 9)
- MMP2 (matrix metallopeptidase 2)
- CTNNB1 (catenin beta 1)
- ABCA1 (ATP binding cassette subfamily A member 1)
- HAX1 (HCLS1 associated protein X-1)
- NOS3 (nitric oxide synthase 3)
- CYCS (cytochrome c, somatic)
- FLOT1 (flotillin 1)
- MDM2 (MDM2 proto-oncogene)
- ABCC4 (ATP binding cassette subfamily C member 4 (PEL blood group))
- FDFT1 (farnesyl-diphosphate farnesyltransferase 1)
- STAT3 (signal transducer and activator of transcription 3)
- SLCO1B1 (solute carrier organic anion transporter family member 1B1)
- CASP3 (caspase 3)
- STAT1 (signal transducer and activator of transcription 1)
- SLCO2B1 (solute carrier organic anion transporter family member 2B1)
- SELP (selectin P)
- IRF3 (interferon regulatory factor 3)
- PPARG (peroxisome proliferator activated receptor gamma)
- ABCB11 (ATP binding cassette subfamily B member 11)
- ABCB1 (ATP binding cassette subfamily B member 1)
- HMOX1 (heme oxygenase 1)
- LEP (leptin)

Link: http://ctdbase.org/detail.go?type=chem&acc=D017035
